Organism: Rattus norvegicus
Source: Gene Ontology annotations
Aspect: biological process
Evidence codes: IEA electronic annotation; ISO sequence orthology

Genes annotated directly (1):
- Irx6 (iroquois homeobox 6): acts upstream of or within, ISO

Genes annotated directly: involved in, IEA (6):
Opn3, Rgr, Opn5, Gpr52, Opn1sw, Gpr88

Further genes annotated to more specific terms (13):
- Pde6c (phosphodiesterase 6C)
- Opn1mw (opsin 1, medium wave sensitive)
- Rho (rhodopsin)
- Gnb3 (G protein subunit beta 3)
- Grk1 (G protein-coupled receptor kinase 1)
- Rgs9 (regulator of G-protein signaling 9)
- Chrm1 (cholinergic receptor, muscarinic 1)
- Gnat3 (G protein subunit alpha transducin 3)
- Pcp2 (Purkinje cell protein 2)
- Opn4 (opsin 4)
- Aipl1 (AIP like 1 HSP90 co-chaperone)
- Gnat2 (G protein subunit alpha transducin 2)
- Gnat1 (G protein subunit alpha transducin 1)

GO term: detection of visible light
The series of events in which a visible light stimulus is received by a cell and converted into a molecular signal. A visible light stimulus is electromagnetic radiation that can be perceived visually by an organism; for organisms lacking a visual system, this can be defined as light with a wavelength within the range 380 to 780 nm.
Identifier: GO:0009584
Parent terms: is a detection of light stimulus
Child terms with annotated genes: phototransduction, visible light (13)
